# RIMEXOLONE

Organism: Homo sapiens
Source: DGIdb

Targets (5):
- NFE2L2 (NFE2 like bZIP transcription factor 2): DTC
- ESRRA (estrogen related receptor alpha): TTD
- NR3C1 (nuclear receptor subfamily 3 group C member 1): agonist; ChEMBL, TdgClinicalTrial
- SERPINA6 (serpin family A member 6): TEND
- ANXA1 (annexin A1): TEND
